Organism: Homo sapiens
Source: DisGeNET, all sources
Class: Finding

Score 0.3 or more (7):
CARS1, RAC3, THRA, NSD2, MSL3, KCNK4, MYSM1

Score 0.1 to 0.3 (32):
TPP1 DDOST DLD GABRA1 GABRG2 GNB1 PAX6 PSMC3 SCN1A SCN1B SCN2A SCN9A SOX2 STXBP1 TCF20 SKIC3 SLC25A15 ETHE1 EXOSC3 ACTL6B PHIP ZNF407 COQ8A TBC1D24 PCDH19
DHX37 SRD5A3 NUBPL RNASEH2C IRAK1BP1 SOX2-OT KIF7

Disease: Neurodevelopmental delay
UMLS: C4022738
